# G protein-coupled receptor homodimeric complex (GO:0038038)

Organism: Homo sapiens
Source: miEAA, GO Annotations indirect mature

microRNAs (15):
hsa-miR-6860, hsa-miR-5787, hsa-miR-4505, hsa-miR-3187-5p, hsa-miR-4253, hsa-miR-6862-5p, hsa-miR-5196-3p, hsa-miR-124-3p, hsa-miR-5193, hsa-miR-3945, hsa-miR-1285-3p, hsa-miR-5189-5p, hsa-miR-660-3p, hsa-miR-1281, hsa-miR-612
